GO term: JUN kinase phosphatase activity
Species: Dictyostelium discoideum
Database: Gene Ontology annotations
Description: Catalysis of the reaction: JUN kinase serine/threonine/tyrosine phosphate + H2O = JUN kinase serine/threonine/tyrosine + phosphate.
Identifier: GO:0008579
Parent terms: is a protein tyrosine/serine/threonine phosphatase activity
Aspect: molecular function
Evidence codes: IBA biological aspect of ancestor

Genes annotated directly (1):
- DDB_G0283417 (hypothetical protein): enables, IBA
